Organism: Drosophila melanogaster
Source: FlyEnrichr library GO Biological Process GeneRIF
Set type: genes linked to the term through PubMed papers that mention both

Genes (13):
- Egfr (Epidermal growth factor receptor)
- g (garnet)
- wg (wingless)
- pug (pugilist)
- eya (eyes absent)
- OSCP1 (Organic solute carrier partner 1)
- G9a (G9a)
- Rab11 (Rab11)
- 192347
- gl (glass)
- ninaE (neither inactivation nor afterpotential E)
- Atg2 (Autophagy-related 2)
- ArfGAP1 (ADP-ribosylation factor GTPase activating protein 1)

Set: eye pigment metabolic process (GO:0042441)
